# minus-end directed microtubule sliding

Organism: Candida albicans SC5314
Source: Gene Ontology annotations
Aspect: biological process
Evidence codes: IEA electronic annotation

The movement of one microtubule along another microtubule, where the motion is directed towards the minus ends of the microtubules.

Genes annotated directly (1):
- KAR3 (Kar3p): acts upstream of or within, IEA

Identifier: GO:0031534
Parent terms: is a microtubule sliding
